GO term: angiotensin maturation
Species: Sus scrofa
Database: Gene Ontology annotations
Description: The process leading to the attainment of the full functional capacity of angiotensin by conversion of angiotensinogen into mature angiotensin in the blood.
Identifier: GO:0002003
Parent terms: is a peptide hormone processing; part of regulation of angiotensin levels in blood
Aspect: biological process
Evidence codes: IBA biological aspect of ancestor; IEA electronic annotation; ISS sequence or structural similarity

Genes annotated directly (7):
- REN (renin): involved in, IBA; IEA
- ACE (angiotensin I converting enzyme): involved in, ISS; IBA; IEA
- ATP6AP2 (ATPase H+ transporting accessory protein 2): involved in, IEA
- ANPEP (alanyl aminopeptidase, membrane): involved in, IBA
- LOC100515049: involved in, IBA
- ACE2 (angiotensin converting enzyme 2): involved in, IBA; IEA
- ENPEP (glutamyl aminopeptidase): involved in, IBA; IEA
